microRNA set: GO0044342 type b pancreatic cell proliferation
Species: Homo sapiens
Database: miEAA, miRWalk GO mature

microRNAs (10):
- hsa-miR-7-5p
- hsa-miR-26b-5p
- hsa-miR-17-5p
- hsa-miR-330-5p
- hsa-miR-124-3p
- hsa-miR-375-3p
- hsa-miR-331-3p
- hsa-miR-125b-5p
- hsa-miR-335-5p
- hsa-miR-140-5p
